# optic atrophy 9

Organism: Drosophila melanogaster
Source: Alliance of Genome Resources disease annotations
Evidence codes: IEA electronic annotation

An optic atrophy characterized by early childhood onset of decreased visual acuity and pallor of the optic discs, severely reduced visual acuity, paracentral scotoma, red-green dyschromatopsia, and temporal optic atrophy at the fundus that has material basis in homozygous or compound heterozygous mutation in the ACO2 gene on chromosome 22q13.2.

Associated genes (2):
- mAcon1 (Mitochondrial aconitase 1): implicated via orthology, IEA based on ACO1 (Sce), ACO2 (Hsa)
- mAcon2 (Mitochondrial aconitase 2): implicated via orthology, IEA based on ACO1 (Sce), ACO2 (Hsa)

Identifier: DOID:0111442
Synonyms: OPA9
Parent terms: is a autosomal recessive disease; is a Hereditary Optic Atrophies
